Organism: Homo sapiens
Source: DoRothEA, low-confidence levels D and E
Confidence scale: A (highest, curated) to E (lowest, predicted from motifs or co-expression)

Confidence E, negative mode of regulation (1):
TP53

Confidence E, positive mode of regulation (611):
AAR2, ABCA4, ABCC12, ABCD4, ABCG8, ABHD16A, ABTB2, ACTL7A, ACTL9, ACTRT2, ADAD1, ADAM10, ADAM2, ADAM30, ADAMTS19, ADAP1, ADGRG7, AFG3L2, AFM, AGXT2, AIFM2, AJUBA, AKAP8L, AKR7A3, AKR7L,
ALDOA, ALPK3, AMOT, AMPD2, AMY1B, ANKRD13C-DT, ANKRD13D, ANKRD18B, ANKRD30A, ANKRD9, ANO3, ANO4, ANTXR2, APOA4, APOC1, APOF, AQP2, AQP7, ARFIP2, ARHGAP1, ARMC3, ASB3, ATL3, ATM, ATOH1,
ATP12A, ATP2A2, ATP2A3, ATP6V0A4, ATXN7, AXIN1, BANF2, BARHL2, BEGAIN, BEND2, BNC2, BPIFA1, BPIFA3, BRINP1, BRPF1, BUB1B, C11orf58, C16orf78, C1orf105, C1orf94, C2orf68, C3orf22, C5AR2, C5orf47, CABS1,
CACNA1F, CACNG2, CAPN5, CARD14, CASR, CBY2, CCDC185, CD300LB, CD5L, CDH16, CDKL1, CDKN1B, CEACAM19, CELF6, CEMIP2, CETN1, CFHR5, CGB1, CGB2, CGB3, CGB5, CGB8, CHAF1A, CHIA, CHKA,
CHMP5, CHP2, CIAO1, CIAO2B, CIMIP1, CISD1, CLDN14, CLDND1, CLEC2A, CLIP4, CLPSL1, CLTC, CLTCL1, CLU, CMC1, CMTR1, CNNM2, CPA5, CPEB2, CPN1, CPN2, CPQ, CRH, CRHR2, CSN3,
CST9L, CT62, CTTNBP2NL, CTXN3, CXCR3, CXXC1, CYB5D1, CYB5R2, CYLC1, CYLC2, CYP11B2, DAGLA, DCAF16, DDX42, DECR1, DEDD2, DEFA1B, DEFB119, DEFB123, DGKK, DGKZ, DIP2A, DMRT1, DMRTB1, DMRTC2,
DNAAF4, DNAAF8, DNASE2B, DNM2, DSCR4, DSN1, DTX2, DYM, EBF4, EFCC1, EFNB3, EGLN2, EHBP1L1, EIF5, ELF4, ELL3, ELMOD3, ELOVL7, EMILIN3, ENDOU, EPB41L3, ERBB2, ETFB, ETS1, EXOC3,
EXOSC10, FAM181A, FAM219A, FAM229B, FAM25A, FCGRT, FCHO1, FETUB, FEZ2, FEZF2, FGF2, FKBP2, FLCN, FOXA3, FOXJ1, FOXL2, FRMPD2, FSCB, FZD4, GABARAPL1, GALM, GARIN3, GARIN5B, GARIN6, GCC2,
GCG, GCK, GCNT3, GGCT, GGH, GGTLC1, GH2, GJD4, GLB1, GLRA3, GNAS, GNE, GOLGA3, GPC2, GPR176, GPR6, GRWD1, GSN, GSTA3, GTF2H1, GTPBP3, GTPBP8, GTSF1L, GUCA1A, H2AC12,
HABP2, HAO1, HCFC2, HDGFL1, HDIP1, HEATR5A, HELZ2, HEMK2, HEPACAM2, HEXA, HMGCL, HNF1B, HNRNPF, HOXA1, HOXB7, HOXD13, HPDL, HPSE2, IDI1, IGFL1, IL15RA, IL36G, IL6ST, INSYN2A, INTS11,
INTS8, IQCF3, JPH3, KAT8, KCMF1, KCTD7, KDM4C, KHNYN, KIF2B, KIRREL2, KLF4, KLK4, KLK8, KRT32, KRT33A, KRT33B, KRT34, KRT38, KRT4, KRT74, KRT82, KRTAP1-1, KRTAP10-10, KRTAP10-2, KRTAP11-1,
KRTAP2-3, KRTAP3-3, KRTAP4-12, KRTAP4-6, KRTAP4-8, KRTAP4-9, KRTAP8-1, KRTAP9-3, KRTAP9-4, L1CAM, LAT, LBX2, LCE1D, LCE2A, LCE2C, LCE2D, LCE3D, LCE5A, LCE6A, LHB, LHFPL3, LHX1, LHX3, LIPA, LMO1,
LMTK2, LOXL3, LPAR2, LRFN2, LRRC10, LRRC14B, LRRC18, LRRC4C, LRRC73, LSM3, LSR, MACROD2, MAGEB1, MAGEB10, MAGOHB, MANEAL, MAP3K7, MAPK6, MAZ, MBL2, MBP, MCM7, MDH1, MED26, MEMO1,
METTL22, MFSD11, MMP1, MPDZ, MRPL2, MRPL37, MRPL40, MRPS11, MRPS15, MRPS23, MRTFB, MS4A15, MS4A2, MS4A8, MT4, MTCL3, MTHFD2, MTHFD2L, MTMR4, MUC16, MUC21, MYH8, MYOD1, NAPA, NCAM1,
NCBP3, NDUFA13, NECAB3, NECAP1, NEFL, NFIL3, NGB, NHSL3, NISCH, NKX2-2, NKX2-3, NLRP7, NOL12, NOS1, NPAS2, NR0B2, NR2E1, NSMAF, NSUN7, NT5DC2, NXPH1, NXT2, OCIAD2, OGFOD1, OLFM3,
OR2D2, OR5AU1, OTOS, OTX2, OVOL2, OXT, PADI3, PAM16, PAQR9, PCDH9, PCID2, PDCL2, PDE7A, PDGFA, PDHA2, PDIA6, PER1, PGLYRP2, PGLYRP4, PHRF1, PLAAT5, PLD6, PLP1, PLPP2, PMCH,
PNISR, PNLIPRP3, PNPLA6, POFUT3, POLK, POU3F4, PPM1J, PPP1R18, PPP1R2C, PPP1R3F, PRKRIP1, PRODH2, PROK2, PRSS36, PSG5, PSMA1, PSMB5, PSMD12, PTGES, PTH, PTPA, PTPRK, PTPRM, PTTG1IP, PURB,
RAB11FIP4, RAB8A, RABEPK, RABGEF1, RABL3, RAD54L, RARG, RBMXL2, REXO2, RIMS1, RIPK4, RNF113B, RNF133, RNF220, RPL10L, RPL12, RPL3L, RPLP1, RPTN, RRM2B, RSU1, RTN4, RUNDC3B, SAA2-SAA4, SACK1D,
SACK1E, SACS, SAMD9L, SCAND3, SCT, SDCBP2, SEC13, SEMG1, SEMG2, SERPINA4, SERPINA6, SERPINA7, SERPINB11, SERPINB12, SESN1, SFRP2, SH3GLB1, SH3RF3, SHD, SHLD2, SIM1, SIX6, SLC12A3, SLC17A4, SLC17A6,
SLC22A6, SLC25A6, SLC26A1, SLC2A2, SLC2A6, SLC39A14, SLC41A3, SLC43A2, SLC47A1, SLC6A5, SLCO1B1, SLCO1B3, SLCO6A1, SLF1, SMAD2, SMAD6, SMR3B, SMYD1, SNRPD2, SNTG1, SNTN, SNX12, SORT1, SP6, SPACA1,
SPACA7, SPATA16, SPATA3, SPATA31D1, SPMAP2, SPMIP9, SPNS1, SPPL2C, SPRR4, SPZ1, SRCIN1, SRI, SSC5D, STATH, SULT1A1, SWI5, SYN2, SYNGR4, TACC2, TAF9B, TARBP2, TARS1, TAT, TBATA, TBC1D21,
TBCD, TBR1, TCF24, TCF25, TCTN3, TDRD3, TEX11, TEX55, TGM7, THAP5, TIMM44, TLE2, TLX1, TM2D3, TM4SF5, TMEM131, TMEM132D, TMEM167B, TMEM270, TMEM52B, TMEM54, TMPPE, TMPRSS11F, TMSB15A, TNFSF9,
TNIP3, TNNI2, TPM1, TRAPPC1, TRH, TRIOBP, TRMT44, TRPV1, TRPV4, TSSK6, TTBK1, TTC29, TTI2, TTLL9, TTYH2, TZMP1, UBE3D, UBQLN1, UGGT2, UGT1A7, UGT2B10, UGT2B7, UGT3A1, UGT3A2, UMOD,
UNC45A, UNC93A, UNCX, UNK, USH1G, USP36, UTP18, VEZF1, VWA1, VWA7, WBP2, WDR36, WDR59, WDR7, WT1, XKR7, XRCC4, YJEFN3, YWHAZ, ZBTB48, ZFP30, ZFP64, ZIC3, ZNF12, ZNF311,
ZNF514, ZNF558, ZNF562, ZNF565, ZNF793, ZNF841, ZNG1F, ZNHIT6, ZNRF4, ZPBP2, ZXDA

Transcription factor: PAX2 (paired box 2)
